PMC4091817 F2
Homo sapiens, Enrichr library PFOCR Pathways 2023

Study: PMC4091817
Set type: genes read from a pathway figure of a published paper
Resource: https://pfocr.wikipathways.org/

Genes (9):
- CAT (catalase)
- TXNRD1 (thioredoxin reductase 1)
- G6PD (glucose-6-phosphate dehydrogenase)
- GSR (glutathione-disulfide reductase)
- SOD1 (superoxide dismutase 1)
- GPX1 (glutathione peroxidase 1)
- TXN (thioredoxin)
- G6PDX
- PRDX2 (peroxiredoxin 2)
